Relations of Homo sapiens SLCO4C1 in curated interaction databases, through Pathway Commons

SLCO4C1 interacts with ABCB8 (BioGRID) [PMID 33961781]; ABHD17B (BioGRID) [PMID 33961781]; ADIPOR1 (BioGRID) [PMID 33961781]; ATP11C (BioGRID) [PMID 33961781]; ATP12A (BioGRID) [PMID 33961781]; ATP2C1 (BioGRID) [PMID 33961781]; CANX (BioGRID) [PMID 35271311]; CLGN (BioGRID) [PMID 33961781]; CTBP2 (BioGRID) [PMID 30585266]; DSC1 (BioGRID) [PMID 33961781]; HECW2 (BioGRID) [PMID 24163370]; HLTF (BioGRID) [PMID 33961781]; KCNT2 (BioGRID) [PMID 33961781]; LAMTOR1 (BioGRID) [PMID 34079125]; MFSD12 (BioGRID) [PMID 33961781]; MTX1 (BioGRID) [PMID 33961781]; NR2F2 (BioGRID) [PMID 33961781]; PDK1 (BioGRID) [PMID 33961781]; PDXDC1 (BioGRID) [PMID 33961781]; PTPRD (BioGRID) [PMID 33961781]; RAB11A (BioGRID) [PMID 34079125]; SLC45A1 (BioGRID) [PMID 33961781]; SLC47A1 (BioGRID) [PMID 33961781]; SLC9A1 (BioGRID) [PMID 33961781]; ST7L (BioGRID) [PMID 33961781].
SLCO4C1 interacts with TMEM17 (IntAct/BioGRID) [PMID 26638075]; ZNG1C (BioGRID) [PMID 33961781].